positive regulation of cell junction assembly
Sus scrofa, Gene Ontology annotations

Any process that activates or increases the frequency, rate or extent of cell junction assembly.

Identifier: GO:1901890
Synonyms: up regulation of cell junction assembly; up-regulation of cell junction assembly; upregulation of cell junction assembly
Parent terms: is a positive regulation of cellular component biogenesis; is a positive regulation of cellular component organization; is a regulation of cell junction assembly
Regulates: positively regulates cell junction assembly
Child terms with annotated genes: positive regulation of focal adhesion assembly (11); positive regulation of synapse assembly (25); positive regulation of bicellular tight junction assembly (5); positive regulation of gap junction assembly (4)
Aspect: biological process
Evidence codes: IEA electronic annotation

Genes annotated directly (1):
- CRB3 (crumbs cell polarity complex component 3): involved in, IEA

Further genes annotated to more specific terms (45):
ABL1, ACE2, AGT, CLSTN2, CLSTN3, CUX2, DLG5, EFNA5, EPHA2, EPHB1, EPHB2, EPHB3, FERMT2, GCG, GDF2, GHRL, GPRASP3, GRID2, HRG, IL1RAP, IRX3, KDR, LOC102166225, LRRC4B, NPHP1,
NRP1, PPM1F, PTPRJ, SEMA4A, SEMA4D, SLITRK1, SLITRK2, SLITRK3, SLITRK4, SLITRK5, SLITRK6, SRPX2, SYNDIG1, TBX5, TEK, THY1, TSC1, VEGFA, VSTM5, WNT7A
